Disease: epilepsy, familial focal, with variable foci 1
Species: Homo sapiens
Database: GenCC gene-disease validity submissions
Identifier: MONDO:0024556

Genes (1):
- DEPDC5 (DEP domain containing 5, GATOR1 subcomplex subunit): definitive (autosomal dominant, Ambry Genetics); definitive (autosomal dominant, Illumina) PMID:23542697 PMID:23542701; strong (autosomal dominant, Labcorp Genetics (formerly Invitae)) PMID:23542697 PMID:23542701; definitive (autosomal dominant, Laboratory for Molecular Medicine); 2 more
